microRNA set: CGGGUUU
Species: Mus musculus
Database: miEAA, miRBase Seed family mature

microRNAs (1):
- mmu-miR-7027-3p
